Pancreatic Ductal Adenocarcinoma
Homo sapiens, Enrichr library DisGeNET

Set type: genes associated with a disease
Resource: https://www.disgenet.org

Genes (700):
NOTCH1, VAV1, ONECUT1, TFPI, FOXP3, ENO1, ITGB4, MVP, PTBP1, GLP1R, EMB, JAG2, DHX58, ALK, BBC3, LIN28B, BTK, ECT2, SIRT6, ITGB6, CX3CR1, HMGA2, TFPI2, PIK3CA, BHLHE41,
ANGPT2, NR5A2, ESRP1, NRP1, TTR, CDC25C, ERBB2, GHR, MAP4K5, CLDN4, FGF7, ZIC2, CD68, EPO, PARP1, MSLN, PPP3CA, MTDH, L1CAM, MIR10B, TEAD1, DLL4, TLR4, LONP1, RNASE3,
EMC3, MIR615, DLC1, HEATR1, SOX2, EPHA4, MIR335, VEGFC, TPX2, CHST15, PKM, STXBP3, MIR143, SETD2, BTF3, SSRP1, CPEB4, MIR940, EIF4E, PA2G4, LINC01194, SPARC, SEMG1, BAP1, TRPM8,
CDC42, PLAU, MIR326, OPN4, RBPJ, RPS27, ATR, FASN, BRAF, MIR210, B3GALNT1, STK4, BPIFA2, SKP2, TNFRSF10A, AKT1, STIL, KLK6, VTCN1, PMAIP1, GPI, PRSS1, MMP7, PODXL, SEC11C,
COX5A, MMP2, MIR541, PPIA, GABPA, DCTN4, MIR148A, DCLK1, AZGP1, CDKN2A, PIM3, CNR1, PTTG1, PLEC, EPHA2, MIR186, MIA, GJA1, TFAP2A, ETS1, APC, MIR301A, AKT2, CAMP, TULP3,
RASSF6, RIDA, MDM4, IL1A, ANXA8, RPL15, ADRB2, PRNP, GRP, MTA2, IMP3, DNMT3B, MMP9, NFKB1, IHH, COL6A3, PIK3R1, PTF1A, ACOT9, MIR375, S100A6, MBD2, RNF2, ABCC8, SLIT2,
EPAS1, KDM6B, C1GALT1C1, TAGLN2, NFE2L2, MUC4, RB1, QSOX1, SLC22A3, INHBE, KRT7, MIR483, RTL10, SLC29A1, S100B, PSPH, SPOCK1, RIGI, PLAC8, CSDE1, SMAD7, MUC13, TNC, MIF, BCL2,
PTPRC, MIR223, MIR15A, PDX1, MAP1S, REG1A, CYP1B1, AHSA1, COL11A2, PAK4, GDF15, YY1, EML1, SQLE, BAG3, VEGFD, KRAS, BRD4, CXCR4, SLC5A5, MAPK3, RERE, DSG2, LEPQTL1, MIR330,
GAD1, CDH1, PRRX1, KITLG, TTK, SRC, CXCR2, ADAM17, CUX1, MIR150, CTSE, LDLR, ROBO4, IL13, ROBO3, DLG5, S100A1, TAP1, BRCA2, NOX4, PRAG1, MIR221, SMAD2, MIR377, RRM2,
AGR2, ZG16B, PMS1, GNAS, CX3CL1, TNFSF10, IL4, HNF1A, KDM2B, BRCA1, LGALS4, CSTA, ADA2, MMP1, PNKD, APEX1, SEMA3C, COX8A, PREX2, ADAM8, ZEB1, CFB, SMARCA4, CCAR2, PPARG,
MIR193B, HAS3, AXL, VEGFA, NADK, GPC1, MSX2, LASP1, AREG, FGF19, SERP1, TRIM29, CD24, CCN2, DNMT1, MMP10, E2F1, ABO, AGTR2, KLF4, WNK2, DKK1, HDAC2, RPE65, STK11,
CAV1, NR1H2, BHLHA15, MIR155, ZHX2, CXCL12, EDIL3, CREBBP, IBSP, PTK2B, PSMG1, BGLAP, TERT, AFAP1-AS1, PTEN, AIMP1, CCL7, GATA6, KLF6, GLI2, EGFR, C6orf58, UCHL5, GLI1, FOXA1,
DYNLL1, IL4R, PIK3CB, CRK, MME, SLC12A9, KMT2C, HHAT, SOX18, WNK1, MAP2K1, NES, FOXC2, GLS, HNRNPA2B1, CCL2, TIMP3, XIAP, SOX9, DPYSL3, RECK, MIR212, NUP62, WIF1, SLC35F6,
MIR129-2, POLDIP2, PENK, HMGB1, NFATC2, SQSTM1, TBK1, KRT19, CSF2, ADAM9, TTLL4, MIR454, ABCB5, MAP3K20, IGFBP3, MSH3, TFF1, EZH2, FBXW7, VCAN, LGALS1, MSMB, ILF2, DUSP2, TNFRSF11B,
MUC1, S100A4, SPARCL1, MIR211, RUNX3, VAV3, ASPM, IRAK4, MDM2, FRAT1, BMP2, SYT1, ADCYAP1R1, DEPTOR, ABLIM2, CTLA4, MIR378A, IL6, PLAC1, PHLPP1, EPHB2, SHH, RGL2, PIK3CG, PIK3CD,
MAML3, CYP4F2, SIN3B, SKAP2, CYP3A5, PTGR2, IGF2, HOXB9, IGF2BP3, PGK1, CKAP4, MIR545, CDH3, MAP2K7, IER3, PSPN, MECOM, PANDAR, ABCC1, IFNG, MIR7-3, UBE2C, GLUD1, THBS1, ISG15,
CDC25A, TGFBR1, RNLS, MAP3K10, CXCR3, MT-CO2, ABCG1, XPO1, MEN1, FOXO3, DECR1, KLF10, NEDD9, PTCH1, RELA, ADAM11, CTNND1, FOXL1, HOTAIRM1, PARPBP, SPP1, LGALS3, HOTAIR, CLPTM1L, CDKN1A,
SPRY4-IT1, PTGS2, NDRG1, TNFSF13B, CCND1, HGF, CDK6, ROBO1, GOLPH3, EGF, LBX1, CADM1, MEPE, FGFR2, FGFR1, UVRAG, CILK1, IGFBP5, MMP14, RNF19A, EPHA3, STAT3, LCN2, HDAC1, KIF20A,
PPP4C, MUC5AC, AGTR1, MYO10, MIR7-1, MIR367, HIF1A, NTRK1, NTS, ADA, GORASP1, RALA, MAPKAPK2, ANXA8L1, MIR429, MIR142, KLF5, FOSL1, ANXA2, FGFR3, ATM, F3, IFIT3, MAGEA3, PPP2R5A,
CD151, VIM, MIR27A, NUCLEOLIN, SMYD2, MIR145, TP53, MIR494, PLAUR, C20orf181, RUNX2, AKAP12, CPOX, NMS, FN1, ADAM19, RNF43, IGF1, CHKA, IGF1R, PDPK1, APOC1, DPEP1, OPRM1, CDC25B,
EIF5A, FGFR4, SERPINF1, ARID1A, TNFRSF10A-DT, PPP2R3A, SIRT1-AS, TGFB1, MICE, MTOR, SMAD3, QRSL1, MIR23A, DLEC1, XPR1, CCL18, GTF2H1, PGPEP1, AKR1B10, KHDRBS1, FOXO1, USP9X, CXCL10, EPCAM, ATG7,
CDK4, MUC17, MIR141, AIMP2, TMEM238L, HMOX1, ABCA12, PDCD4, ABCD2, CD44, CHD7, TP63, TM4SF1, P2RY4, S100PBP, SERPINB5, SEMA4D, MALAT1, NSD3, NLN, TBX4, MIR135B, TLR3, CYP4F3, IL1R2,
SEL1L, FOXA2, IKBKB, AURKA, PIM1, RHOC, NOTCH2, DNER, FAAH, TRAF6, SOCS3, UBD, ROR2, CD9, DKK4, BMI1, MKNK2, CDC20, AGER, MIR21, ALOX5AP, HTATIP2, KCNH2, RARA, RALGDS,
HOXB7, CYP2B6, CHUK, SLC24A2, GNMT, PCBP2, SLPI, MAPK1, SIRT1, MIR7-2, ABL2, TSPO, CTSZ, CEBPA, HOTTIP, CLOCK, TCHP, ERBB3, MYC, MDK, DCK, FSCN1, PROM1, PECAM1, CD274,
MIR33A, CYB5A, ABCG2, ANO1, MYD88, PEAK1, MPEG1, FERMT2, AICDA, PAK1, COMMD3-BMI1, FOXC1, FABP5, CDX2, SMAD4, CCAT2, SREBF1, TNF, AP2A1, EEF1A2, IDUA, TGFBR2, RAC1, FBXO3, IL2,
PDHX, CCDC68, CXCL8, KLK10, MIR219A1, BGN, NUPR1, MIR100, SENP1, FHIT, MIR206, MIR217, PPP2R2A, CHRM3, FHL2, NFATC1, CRABP2, HOXC8, SPINK1, MAPKAPK3, TNFRSF10B, CUZD1, RASGRF1, CFTR, IL24,
TNFSF13, MUC2, MIR17HG, CLIC3, ACVRL1, ITGB1, HSPA5, NMU, TGM2, HHIP, DUSP1, SOX4, USP22, EIF4EBP1, SUMO1, GSTP1, MUC16, PRDX1, FOXM1, YAP1, GCG, MLH1, ACACB, XRCC5, VPS51,
MAPK14, FXYD3, PLAAT4, TGFA, PALB2, GRAP2, MIR34A, DSG3, SYDE1, RMC1, DDR1, CES2, LUM, WT1, COASY, DYRK1B, CCND3, MIR203A, RAF1, SET, EGLN3, HSP90B1, MMP11, CCL5, GADD45A
